positive regulation of nitric oxide biosynthetic process
Homo sapiens, Harmonizome dataset GO Biological Process Annotations

Any process that activates or increases the frequency, rate or extent of the chemical reactions and pathways resulting in the formation of nitric oxide. (Gene Ontology, GO_0045429)

Link: http://amigo.geneontology.org/amigo/term/GO:0045429
Set type: biological process
Association: gene-biological process associations from curated gene annotations
Measurement: association by literature curation

Genes (35):
- AGT (angiotensinogen)
- AGTR2 (angiotensin II receptor type 2)
- AGXT2 (alanine--glyoxylate aminotransferase 2)
- AIF1 (allograft inflammatory factor 1)
- AKT1 (AKT serine/threonine kinase 1)
- ASS1 (argininosuccinate synthase 1)
- CLU (clusterin)
- DDAH1 (dimethylarginine dimethylaminohydrolase 1)
- DDAH2 (DDAH family member 2, ADMA-independent)
- EDN1 (endothelin 1)
- EGFR (epidermal growth factor receptor)
- HBB (hemoglobin subunit beta)
- HSP90AA1 (heat shock protein 90 alpha family class A member 1)
- HSP90AB1 (heat shock protein 90 alpha family class B member 1)
- ICAM1 (intercellular adhesion molecule 1)
- IFNG (interferon gamma)
- IL1B (interleukin 1 beta)
- IL6 (interleukin 6)
- INS (insulin)
- INSR (insulin receptor)
- ITGB2 (integrin subunit beta 2)
- JAK2 (Janus kinase 2)
- KLF4 (KLF transcription factor 4)
- MAPK9 (mitogen-activated protein kinase 9)
- NOS1AP (nitric oxide synthase 1 adaptor protein)
- P2RX4 (purinergic receptor P2X 4)
- PKD2 (polycystin 2, transient receptor potential cation channel)
- PTGS2 (prostaglandin-endoperoxide synthase 2)
- PTX3 (pentraxin 3)
- SOD2 (superoxide dismutase 2)
- TICAM1 (TIR domain containing adaptor molecule 1)
- TLR2 (toll like receptor 2)
- TLR4 (toll like receptor 4)
- TLR5 (toll like receptor 5)
- TNF (tumor necrosis factor)
